Organism: Homo sapiens
Source: Gene Ontology annotations
Aspect: biological process
Evidence codes: IDA direct assay; IEA electronic annotation; IMP mutant phenotype; ISS sequence or structural similarity

Genes annotated directly (9):
- ATRX (ATRX chromatin remodeler): involved in, ISS; IEA
- BLM (BLM RecQ like helicase): involved in, IDA PMID:23509288
- DDI1 (DDI proteasomal shuttling factor 1): involved in, IMP PMID:29290612; IEA
- DDI2 (DDI proteasomal shuttling factor 2): involved in, IMP PMID:29290612; IEA
- DDX11 (DEAD/H-box helicase 11): involved in, IMP PMID:23797032; IMP PMID:26503245
- NSMCE3 (NSE3 component of SMC5/6 complex): involved in, IMP PMID:27427983
- RTF2 (replication termination factor 2): involved in, IMP PMID:29290612
- SPIDR (scaffold protein involved in DNA repair): involved in, IDA PMID:23509288
- TIMELESS (timeless circadian regulator): involved in, IMP PMID:23797032

GO term: cellular response to hydroxyurea
Any process that results in a change in state or activity of a cell (in terms of movement, secretion, enzyme production, gene expression, etc.) as a result of a hydroxyurea stimulus.
Identifier: GO:0072711
Synonyms: cellular response to HU
Parent terms: is a response to hydroxyurea; is a cellular response to nitrogen compound
